# uroporphyrinogen decarboxylase activity

Organism: Rattus norvegicus
Source: Gene Ontology annotations
Aspect: molecular function
Evidence codes: IBA biological aspect of ancestor; IDA direct assay; IEA electronic annotation; ISO sequence orthology; ISS sequence or structural similarity; NAS non-traceable author statement

Catalysis of the reaction: uroporphyrinogen-III = coproporphyrinogen + 4 CO2.

Genes annotated directly (1):
- Urod (uroporphyrinogen decarboxylase): enables, IDA PMID:15736160; NAS PMID:3658690; IEA; ISS; 2 more

Identifier: GO:0004853
Parent terms: is a carboxy-lyase activity
